# PMC5888808 F1

Organism: Homo sapiens
Source: Enrichr library PFOCR Pathways 2023
Set type: genes read from a pathway figure of a published paper
Resource: https://pfocr.wikipathways.org/

Genes (16):
ALK, CDK5, EGFR, IFNG, IRF1, IRF2, IRF2BP2, JAK1, MET, MTOR, PSMB8, PSMB9, SRC, STAT1, STAT3, YAP1

Study: PMC5888808
